Organism: Xenopus tropicalis
Source: Gene Ontology annotations
Aspect: cellular component
Evidence codes: IBA biological aspect of ancestor

Genes annotated directly: part of, IBA (6):
- ccdc12 (coiled-coil domain containing 12)
- cwf19l1 (CWF19 like cell cycle control factor 1)
- cwf19l2 (CWF19 like cell cycle control factor 2)
- isy1 (ISY1 splicing factor homolog)
- xab2 (XPA binding protein 2)
- yju2b (YJU2 splicing factor homolog B)

Further genes annotated to more specific terms (1):
tfip11

GO term: post-mRNA release spliceosomal complex
A spliceosomal complex that is formed following the release of the spliced product from the post-spliceosomal complex and contains the excised intron and three snRNPs, either U2 or U12, U5, and either U6 or U6atac.
Identifier: GO:0071014
Parent terms: is a spliceosomal complex
Child terms with annotated genes: U2-type post-mRNA release spliceosomal complex (1)
